Set: ZFAT
Species: Homo sapiens
Database: Enrichr library Enrichr Submissions TF-Gene Coocurrence
Set type: genes that most often occur with a transcription factor in gene lists submitted by users
Resource: http://amp.pharm.mssm.edu/Enrichr

Genes (299):
FOXP1, PLCB1, APBB2, DYRK1A, HOOK1, IQGAP2, DNMT3A, MBNL1, ASPH, KLF6, ANK3, NCOA2, LRRC8D, TNIK, BCL6, DST, DNPEP, PTK2, ARID1A, FANCA, UTRN, HES1, MYC, PIK3R1, KLF13,
ARRDC3, ETS1, FLNB, TINAGL1, TBC1D22A, MAML3, MGLL, PMEPA1, PFKFB3, NRG1, PDPK1, FOXK1, HOOK2, ARHGAP26, AFF3, RPTOR, EFNA5, MTSS1, CBLB, ERC1, EXT1, GPI, INPP5A, TIAM1, DUSP5,
ARID1B, PTPRK, ETV6, LRCH1, ZFAND3, NFIA, SGMS1, LPAR1, TNRC18, NR2F2, SNTB1, NRIP1, MEF2D, HIPK2, KCNMA1, POLR1G, CAMK1D, JARID2, CHEK2, LMO7, NCALD, PIGU, PTPRJ, CACNA1A, PPM1H,
INPP4B, BHLHE40, MLF2, CTDSP2, ELMO1, ZMYND8, VAV3, CMIP, ALCAM, CAMK2D, ADGRL3, PRKCE, STARD13, CXXC5, CDYL, TRPS1, TEAD1, CDK6, TOX, HIVEP3, PDE4D, TCF7L2, CHD7, DDR2, MGAT5,
DUSP10, DHX15, KLF12, ZFP36L2, PTPRS, CADPS2, ID3, ST3GAL1, CELSR1, FRMD4A, IRS2, ZEB2, EGR1, PBX1, PDE4B, SULF2, ATF3, MCC, KIF26B, ANK1, CDK14, CDKN1A, RBMS3, WWOX, ITPR2,
SLC8A1, KCNQ5, ZBTB16, NDRG1, MYO10, FAT1, ITPR1, DUSP6, ATXN1, MEF2C, SRCAP, MXI1, CUX1, SDK1, HHAT, LRIG1, ZMIZ1, PDE4DIP, BANP, KAT6B, PCDH9, SYNE2, FKBP5, KIAA1217, SLC22A23,
SNX29, ABLIM1, OXR1, TRIO, NAV2, MAGI2, BCL11A, ARHGAP12, ZFHX3, TBL1XR1, KLF10, SETBP1, WWC1, DDIT4, SLCO3A1, CAMTA1, XYLT1, PFKP, LPP, SMIM29, PTP4A3, RORA, CADM1, LGALS12, PLPP3,
APP, KHDRBS3, ARID5B, TRIB1, EGLN3, ATXN7L1, ADGRL2, GRB10, TLE3, PREX1, NEDD4L, VGLL4, SPRED2, PARD3B, ATP2B4, SVIL, DLC1, TLE1, DHX8, RPS6KA2, TNS3, PTPRD, SEMA6A, ID2, IQSEC1,
CHD6, RUNX1, DPYSL2, BCOR, IRS1, SH3PXD2A, TENM4, FNDC3B, FOXO3, DAPK1, MAST4, TBC1D5, DIP2C, ITM2C, NCOA3, NFIB, CRIM1, ABTB2, ZFP36L1, PKN1, SATB1, HIVEP2, RERE, GSE1, TRAPPC9,
MECOM, HECA, RAP1GAP2, AURKB, ATP1A1, ASAP1, FOSL2, HDAC9, MAGI1, NRXN3, TLE4, GLIS3, AUTS2, SOX5, FEM1C, RAPGEF1, JAZF1, CELF2, LPIN1, CHD9, PLXNA2, NR3C1, ROBO1, CITED2, RREB1,
PITRM1, PLEC, JAG1, ZBTB20, SGK1, SMAD3, PRKCA, RBFOX1, ABR, TMPO, PRKCSH, VCAN, LTBP1, LARGE1, SASH1, CREB5, FAT3, DOCK1, BACH2, MAD1L1, AGAP1, TCF4, GDF15, GAS7, FOXN3,
NCOR2, AGO2, HDAC4, PRG2, TRAF3, MRTFA, IGF1R, VEGFA, BCAS3, PXDN, PTPRN2, ZHX2, RUNX2, PRDM1, NECTIN1, PARD3, TRPM2, TSPAN9, MSI2, SERPINB8, MACF1, CD83, SORL1, AKAP13
